Organism: Homo sapiens
Source: DrugCentral

Targets (14):
- ABCC2 (ATP binding cassette subfamily C member 2): transporter
- ABCC5 (ATP binding cassette subfamily C member 5): transporter
- ABCC6 (ATP binding cassette subfamily C member 6): transporter
- ADORA3 (adenosine A3 receptor): pKi 5.62; gpcr
- CCR2 (C-C motif chemokine receptor 2): pKi 5.154; gpcr
- CHRM5 (cholinergic receptor muscarinic 5): pKi 5.37; gpcr
- CXCR2 (C-X-C motif chemokine receptor 2): pKi 5.024; gpcr
- DRD3 (dopamine receptor D3): pKi 5.95; gpcr
- EGFR (epidermal growth factor receptor): pIC50 5.582; kinase
- FYN (FYN proto-oncogene, Src family tyrosine kinase): pIC50 5.321; kinase
- LCK (LCK proto-oncogene, Src family tyrosine kinase): pIC50 4.639; kinase
- MAPK3 (mitogen-activated protein kinase 3): pIC50 5.335; kinase
- MC5R (melanocortin 5 receptor): pKi 5.219; gpcr
- TBXAS1 (thromboxane A synthase 1): pIC50 5.029; enzyme

Compound: cisplatin
